Organism: Homo sapiens
Source: ChEA3 tissue library, heart
Content: genes co-expressed with the factor in samples of this tissue

Co-expressed genes (300):
ZNF518B, ZNF12, MIB1, ATF2, VPS54, ZMYM1, PANK3, ETNK1, SP4, ZNF644, LRP6, MLH3, RLF, PDS5B, AASDH, ZNF451, MANEA, KIAA1586, MAN1A2, MAPK8, STAG1, SIKE1, FAM135A, TASOR, RBAK,
ZBTB44, CCNT2, MIER3, THUMPD1, PTAR1, RSBN1, ZBTB41, MAP3K2, TBL1XR1, CMTR2, MKLN1, ZBTB10, ANGEL2, LTN1, SWT1, ZNF254, ERCC6L2, KLF12, ZFYVE16, ICE2, RBM27, SUZ12, ARHGAP12, ZNF678, NUFIP2,
LIN7C, ELMOD2, SRBD1, GPATCH2, INTS2, ZBTB6, CEP162, EXOC5, NUDT21, GPSM2, LRRC40, TMEM106B, ZBTB33, ZNF501, ARL5B, CCDC88A, TOP2B, RANBP2, DENND4C, RAP2A, SF3B1, MIS18BP1, IFT88, ZNF594, CSRNP3,
IREB2, ZDHHC17, CDKAL1, FOXN2, SETX, ETAA1, ZNF107, ZNF426, PKN2, ESCO1, YOD1, PYGO1, ZNF614, ARFGEF1, ZNF776, PIBF1, N4BP2, NUP58, SCAF11, MAGI3, CENPC, WDR35, ZNF33A, SMAD2, UBXN7,
STYX, NBN, ZNF510, ZNF615, LIN54, IKZF2, CGGBP1, LRRC58, CEP192, CNTLN, USP1, ZNF836, LMBR1, TMEM33, RFX3, KIAA1143, MORC3, SPATA7, SPRED1, ATP11B, ZNF654, BDP1, KBTBD7, PALS1, ZNF627,
ATF7IP, SEPSECS, BTBD7, KLHL9, VMA21, PIK3CA, ZNF480, ATM, ZNF354C, RAPGEF6, THAP12, ZNF606, ZMYM4, PIK3R4, ZNF84, ZNF138, PDIK1L, FIGNL1, NBAS, BMPR1A, U2SURP, FANCL, ZSCAN12, CRNKL1, JMJD1C,
KRABD5, ZNF780A, NRIP1, PIK3C3, MRPL42, LIFR, ATL2, ITCH, SLC30A6, TNKS, ZFP82, PAN3, PTPRG, CASD1, TBC1D32, OSBPL8, TMTC3, AEBP2, XIAP, NEDD1, ZFX, TPP2, ZFP14, APC, FEM1B,
SNX13, TMED8, SMARCAD1, RBM26, CEP350, GPALPP1, HECTD1, WDR36, GPBP1, TXNDC16, APAF1, ZNF14, ZNF551, BIRC6, APPBP2, ZFP62, ZBTB1, CEP57, ATAD2B, ZNF180, KLHL15, PTBP2, ZNF737, ZBTB34, EEIG2,
ICE1, LATS1, CEP290, GCFC2, MPHOSPH9, PMS1, ZNF443, RP11-382A20.3, EFCAB7, PPP4R3A, SLF1, EPC2, KRIT1, ZNF623, PUS7L, WDR5B, ELF2, SOCS4, DYNC2H1, ARL6, SMC5, HLTF, VCPIP1, LCORL, MED23,
FAM111B, NPHP3, TTC21B, BLOC1S5, ZNF823, AHCTF1, KMT5B, RALGPS2, PURB, MMP16, CD2AP, HACE1, TBC1D12, PDZD8, ZNF432, SLC25A24, SEPTIN10, DDX6, TRAPPC8, MYO9A, CNOT6L, KCTD3, AP5M1, SELENOI, ZNF268,
SENP7, UBR1, CUL5, SENP5, ZNF616, RUFY3, RAB33B, MATR3, TIA1, PJA2, DZIP3, BBS10, BBX, XPO1, TOPORS, DCLRE1A, ESCO2, RNF138, WDFY3, SPATA6, EIF4B, ZMYM5, NSD3, HECTD2, ARHGAP5,
SEPTIN14, ZNF184, FNIP1, CAPN7, TPR, PDE10A, TCF12, SLK, ZNF548, DEK, GMFB, AGPS, BLTP1, KBTBD2, GPD2, LNPK, SPIN1, ZNF507, PWWP2A, TBC1D31, CAMSAP2, PEX13, NAA35, SKIL, ACTR8

Transcription factor: SMAD5 (SMAD family member 5)
